# TG(16:0/20:2n6/14:1(9Z))

Organism: Homo sapiens
Source: Harmonizome dataset HMDB Metabolites of Enzymes
Set type: metabolite
Association: protein-metabolite associations by manual literature curation
Measurement: association by literature curation

Genes (34):
APOA1 APOA4 APOA5 APOB APOC3 APOE CD36 CEL CES1 CETP CPT1A CPT1B CPT2 DGAT1 DGAT2 LIPA LIPC LIPE LIPF LIPG LPL MGLL MOGAT1 MOGAT2 MOGAT3
MTTP P4HB PLB1 PNLIP PNLIPRP1 PNLIPRP2 PNPLA3 PNPLA4 SLC27A1

Link: http://www.hmdb.ca/metabolites/HMDB44310
